GO term: poly(U) RNA binding
Species: Danio rerio
Database: Gene Ontology annotations
Description: Binding to a sequence of uracil residues in an RNA molecule.
Identifier: GO:0008266
Synonyms: poly(U) binding
Parent terms: is a poly-pyrimidine tract binding
Aspect: molecular function
Evidence codes: IEA electronic annotation

Genes annotated directly (1):
- dis3l2 (DIS3 like 3'-5' exoribonuclease 2): enables, IEA
